# Tetrapoda

Organism: Mus musculus
Source: miEAA, MirGeneDB node locus precursor

microRNAs (1):
mmu-mir-383
